Organism: Mus musculus
Source: MSigDB 2026.2.Mm, Mammalian Phenotype Ontology

Members (126):
- Map1b (microtubule-associated protein 1B)
- Usp22 (ubiquitin specific peptidase 22)
- Lhx2 (LIM homeobox protein 2)
- Reln (reelin)
- Bloc1s2 (biogenesis of lysosomal organelles complex-1, subunit 2)
- Lemd2 (LEM domain containing 2)
- Cep135 (centrosomal protein 135)
- Katnb1 (katanin p80 (WD40-containing) subunit B 1)
- Casp9 (caspase 9)
- Ctnnbip1 (catenin beta interacting protein 1)
- Apaf1 (apoptotic peptidase activating factor 1)
- Emg1 (EMG1 N1-specific pseudouridine methyltransferase)
- Mecom (MDS1 and EVI1 complex locus)
- Cdk5r1 (cyclin dependent kinase 5, regulatory subunit 1)
- Mlst8 (MTOR associated protein, LST8 homolog (S. cerevisiae))
- Fbxo45 (F-box protein 45)
- Hhex (hematopoietically expressed homeobox)
- Trp53bp2 (transformation related protein 53 binding protein 2)
- Emx2 (empty spiracles homeobox 2)
- Pomgnt1 (protein O-linked mannose beta 1,2-N-acetylglucosaminyltransferase)
- Rere (arginine glutamic acid dipeptide (RE) repeats)
- Ptch1 (patched 1)
- Neurog2 (neurogenin 2)
- Dmrta2 (doublesex and mab-3 related transcription factor like family A2)
- Ascl1 (achaete-scute family bHLH transcription factor 1)
- Lhx8 (LIM homeobox protein 8)
- Adgra2 (adhesion G protein-coupled receptor A2)
- Fkrp (fukutin related protein)
- Mtor (mechanistic target of rapamycin kinase)
- Gsx2 (GS homeobox 2)
- Tdg (thymine DNA glycosylase)
- Hspa5 (heat shock protein family A (Hsp70) member 5)
- Tctn1 (tectonic family member 1)
- Kit (Kit proto-oncogene receptor tyrosine kinase)
- Dab1 (disabled 1)
- Chd7 (chromodomain helicase DNA binding protein 7)
- Elp1 (elongator complex protein 1)
- Il6st (interleukin 6 signal transducer)
- Six3 (sine oculis-related homeobox 3)
- Eml1 (echinoderm microtubule associated protein like 1)
- Ssbp3 (single-stranded DNA binding protein 3)
- Thoc2 (THO complex 2)
- Foxg1 (forkhead box G1)
- Sec23a (SEC23 homolog A, COPII coat complex component)
- Fezf2 (Fez family zinc finger 2)
- Camsap1 (calmodulin regulated spectrin-associated protein 1)
- Cep63 (centrosomal protein 63)
- Prx (periaxin)
- Gnb1 (guanine nucleotide binding protein (G protein), beta 1)
- Marcks (myristoylated alanine rich protein kinase C substrate)
- Kat2a (K(lysine) acetyltransferase 2A)
- Pax6 (paired box 6)
- Otx1 (orthodenticle homeobox 1)
- Ttl (tubulin tyrosine ligase)
- Pgap1 (post-GPI attachment to proteins 1)
- Mcph1 (microcephaly, primary autosomal recessive 1)
- Arhgap35 (Rho GTPase activating protein 35)
- Tuba1a (tubulin, alpha 1A)
- Mapk8ip3 (mitogen-activated protein kinase 8 interacting protein 3)
- Ccdc39 (coiled-coil domain containing 39)
- Numb (NUMB endocytic adaptor protein)
- Aph1a (aph1 homolog A, gamma secretase subunit)
- Celsr3 (cadherin, EGF LAG seven-pass G-type receptor 3)
- Top2b (topoisomerase (DNA) II beta)
- Ptbp2 (polypyrimidine tract binding protein 2)
- Med1 (mediator complex subunit 1)
- Wdr62 (WD repeat domain 62)
- Smarca1 (SNF2 related chromatin remodeling ATPase 1)
- Arhgap11a (Rho GTPase activating protein 11A)
- Nr2e1 (nuclear receptor subfamily 2, group E, member 1)
- Itga6 (integrin alpha 6)
- Hacd2 (3-hydroxyacyl-CoA dehydratase 2)
- Tcf20 (transcription factor 20)
- Hsd17b7 (hydroxysteroid (17-beta) dehydrogenase 7)
- Gli3 (GLI-Kruppel family member GLI3)
- Ambra1 (autophagy/beclin 1 regulator 1)
- Xrcc2 (X-ray repair complementing 2)
- Ranbp1 (RAN binding protein 1)
- Manf (mesencephalic astrocyte-derived neurotrophic factor)
- Pcnt (pericentrin (kendrin))
- Hhat (hedgehog acyltransferase)
- Nosip (nitric oxide synthase interacting protein)
- Ptpn6 (protein tyrosine phosphatase, non-receptor type 6)
- Ndel1 (nudE neurodevelopment protein 1 like 1)
- Foxc1 (forkhead box C1)
- Lmnb2 (lamin B2)
- Hnrnpa3 (heterogeneous nuclear ribonucleoprotein A3)
- Pibf1 (progesterone immunomodulatory binding factor 1)
- Adgrg1 (adhesion G protein-coupled receptor G1)
- Tmem94 (transmembrane protein 94)
- Wdfy3 (WD repeat and FYVE domain containing 3)
- Zic5 (zinc finger protein of the cerebellum 5)
- Fgf8 (fibroblast growth factor 8)
- Trp73 (transformation related protein 73)
- Synpo (synaptopodin)
- Kat6b (K(lysine) acetyltransferase 6B)
- Pard3 (par-3 family cell polarity regulator)
- Psen1 (presenilin 1)
- Cdk5 (cyclin dependent kinase 5)
- Chmp1a (charged multivesicular body protein 1A)
- Tubb2b (tubulin, beta 2B class IIB)
- Lep (leptin)
- Lamc1 (laminin, gamma 1)
- Thoc6 (THO complex 6)
- Nfix (nuclear factor I/X)
- Braf (B-Raf proto-oncogene, serine/threonine kinase)
- Rest (RE1-silencing transcription factor)
- Pax3 (paired box 3)
- Zic2 (zinc finger protein of the cerebellum 2)
- Csnk2a1 (casein kinase 2, alpha 1 polypeptide)
- Pcsk6 (proprotein convertase subtilisin/kexin type 6)
- Pafah1b1 (platelet-activating factor acetylhydrolase, isoform 1b, subunit 1)
- Sptan1 (spectrin alpha, non-erythrocytic 1)
- Hesx1 (homeobox gene expressed in ES cells)
- Kif20b (kinesin family member 20B)
- Lrp2 (low density lipoprotein receptor-related protein 2)
- Vax1 (ventral anterior homeobox 1)
- Elp2 (elongator acetyltransferase complex subunit 2)
- Arx (aristaless related homeobox)
- Dync1h1 (dynein cytoplasmic 1 heavy chain 1)
- Zbtb18 (zinc finger and BTB domain containing 18)
- Otx2 (orthodenticle homeobox 2)
- Napa (N-ethylmaleimide sensitive fusion protein attachment protein alpha)
- Hand1 (heart and neural crest derivatives expressed 1)
- Tgif1 (TGFB-induced factor homeobox 1)
- Sox11 (SRY (sex determining region Y)-box 11)

Gene list: MP_ABNORMAL_TELENCEPHALON_DEVELOPMENT
anomaly in the progression of the enlarged anteriolateral part of the brain; consists of the paired cerebral hemispheres and olfactory bulbs, the basal ganglia and the connecting structures, and is considered to be the seat of conscious mental processes; it develops from the anterior-most embryological division of the brain that develops from the prosencephalon
Exact source: MP:0000934
